# Cancer cell, Kidney, Pheochromocytoma

Organism: Homo sapiens
Source: CellMarker 2.0
Tissue: Kidney
Condition: Pheochromocytoma

Marker genes (1):
- POMC (proopiomelanocortin): reported as ACTH; experiment (PMID 34905486)

Cell Ontology: CL:0001064
Papers: Single-cell transcriptome analysis identifies a unique tumor cell type producing multiple hormones in ectopic ACTH and CRH secreting pheochromocytoma. eLife 2021 (PMID 34905486)
